SNRNP48
Homo sapiens, miEAA, miRTarBase mature

microRNAs (26):
hsa-miR-1825 hsa-miR-199a-5p hsa-miR-199b-5p hsa-miR-21-5p hsa-miR-3130-3p hsa-miR-3149 hsa-miR-320a-3p hsa-miR-371a-5p hsa-miR-376a-2-5p hsa-miR-4494 hsa-miR-4676-5p hsa-miR-4793-3p hsa-miR-488-3p hsa-miR-508-5p hsa-miR-5681a hsa-miR-575 hsa-miR-6512-3p hsa-miR-6715a-3p hsa-miR-6715b-3p hsa-miR-6720-5p hsa-miR-6730-5p hsa-miR-6849-3p hsa-miR-766-3p hsa-miR-767-5p hsa-miR-7703
hsa-miR-936
